nephronophthisis 19
Xenopus laevis, Alliance of Genome Resources disease annotations

A nephronophthisis that has material basis in homozygous or compound heterozygous mutation in the DCDC2 gene on chromosome 6p22.

Identifier: DOID:0111126
Synonyms: NPHP19
Parent terms: is a nephronophthisis
Evidence codes: IEA electronic annotation

Associated genes (2):
- dcdc2.L (doublecortin domain containing 2 L homeolog): implicated via orthology, IEA based on DCDC2 (Hsa)
- dcdc2.S (doublecortin domain containing 2 S homeolog): implicated via orthology, IEA based on DCDC2 (Hsa)
